Relations of Homo sapiens MIR138-2 in curated interaction databases, through Pathway Commons

MIR138-2 interacts with AIMP1 (BioGRID) [PMID 28431233]; AIMP2 (BioGRID) [PMID 28431233]; APOBEC3B (BioGRID) [PMID 28431233]; ATF1 (BioGRID) [PMID 28431233]; C1QBP (BioGRID) [PMID 28431233]; CELF1 (BioGRID) [PMID 28431233]; CPSF1 (BioGRID) [PMID 28431233]; CPSF6 (BioGRID) [PMID 28431233]; CRTAP (BioGRID) [PMID 28431233]; CSTF3 (BioGRID) [PMID 28431233]; DARS1 (BioGRID) [PMID 28431233]; DDX1 (BioGRID) [PMID 28431233]; DDX21 (BioGRID) [PMID 28431233]; DDX23 (BioGRID) [PMID 28431233]; DDX3X (BioGRID) [PMID 28431233]; DDX49 (BioGRID) [PMID 28431233]; DHX36 (BioGRID) [PMID 28431233]; DHX37 (BioGRID) [PMID 28431233]; EIF2AK2 (BioGRID) [PMID 28431233]; EPRS1 (BioGRID) [PMID 28431233]; ESRP1 (BioGRID) [PMID 28431233]; FUS (BioGRID) [PMID 28431233]; G3BP2 (BioGRID) [PMID 28431233]; HNRNPA0 (BioGRID) [PMID 28431233]; HNRNPA1 (BioGRID) [PMID 28431233].
MIR138-2 interacts with HNRNPA2B1 (BioGRID) [PMID 28431233]; HNRNPA3 (BioGRID) [PMID 28431233]; HNRNPF (BioGRID) [PMID 28431233]; HNRNPH1 (BioGRID) [PMID 28431233]; HNRNPH2 (BioGRID) [PMID 28431233]; HNRNPH3 (BioGRID) [PMID 28431233]; HNRNPK (BioGRID) [PMID 28431233]; HNRNPL (BioGRID) [PMID 28431233]; HNRNPM (BioGRID) [PMID 28431233]; HNRNPR (BioGRID) [PMID 28431233]; IARS1 (BioGRID) [PMID 28431233]; IGF2BP1 (BioGRID) [PMID 28431233]; IGF2BP2 (BioGRID) [PMID 28431233]; IGF2BP3 (BioGRID) [PMID 28431233]; KARS1 (BioGRID) [PMID 28431233]; KNOP1 (BioGRID) [PMID 28431233]; LARP7 (BioGRID) [PMID 28431233]; LARS1 (BioGRID) [PMID 28431233]; LIN28A (BioGRID) [PMID 28431233]; LRPPRC (BioGRID) [PMID 28431233]; MARS1 (BioGRID) [PMID 28431233]; MATR3 (BioGRID) [PMID 28431233]; MSI2 (BioGRID) [PMID 28431233]; NOL6 (BioGRID) [PMID 28431233]; NONO (BioGRID) [PMID 28431233].
MIR138-2 interacts with NUFIP2 (BioGRID) [PMID 28431233]; PATL1 (BioGRID) [PMID 28431233]; PDCD11 (BioGRID) [PMID 28431233]; PTBP1 (BioGRID) [PMID 28431233]; PTBP3 (BioGRID) [PMID 28431233]; PUF60 (BioGRID) [PMID 28431233]; PUM1 (BioGRID) [PMID 28431233]; QARS1 (BioGRID) [PMID 28431233]; RARS1 (BioGRID) [PMID 28431233]; RBFOX2 (BioGRID) [PMID 28431233]; RBM14 (BioGRID) [PMID 28431233]; RBM14-RBM4 (BioGRID) [PMID 28431233]; RBM4 (BioGRID) [PMID 28431233]; RTCA (BioGRID) [PMID 28431233]; RTCB (BioGRID) [PMID 28431233]; SF3A1 (BioGRID) [PMID 28431233]; SF3B1 (BioGRID) [PMID 28431233]; SF3B2 (BioGRID) [PMID 28431233]; SF3B3 (BioGRID) [PMID 28431233]; SF3B4 (BioGRID) [PMID 28431233]; SFPQ (BioGRID) [PMID 28431233]; SPOUT1 (BioGRID) [PMID 28431233]; SUGP2 (BioGRID) [PMID 28431233]; SYMPK (BioGRID) [PMID 28431233]; SYNCRIP (BioGRID) [PMID 28431233].
MIR138-2 interacts with TAF15 (BioGRID) [PMID 28431233]; TRA2A (BioGRID) [PMID 28431233]; TRA2B (BioGRID) [PMID 28431233]; TRIM26 (BioGRID) [PMID 28431233]; TUT7 (BioGRID) [PMID 28431233]; U2SURP (BioGRID) [PMID 28431233]; UPF1 (BioGRID) [PMID 28431233]; USP36 (BioGRID) [PMID 28431233]; UTP20 (BioGRID) [PMID 28431233]; YBX1 (BioGRID) [PMID 28431233]; YBX2 (BioGRID) [PMID 28431233]; YBX3 (BioGRID) [PMID 28431233]; ZFR (BioGRID) [PMID 28431233]; ZNF106 (BioGRID) [PMID 28431233].